HDDC2 (Homo sapiens): relations recorded in curated interaction databases

HDDC2 interacts with CCNF (BioGRID) [PMID 36114006]; DUSP1 (BioGRID) [PMID 27432908]; DUSP12 (BioGRID) [PMID 27432908]; DUSP19 (BioGRID) [PMID 27432908]; DUSP23 (BioGRID) [PMID 27432908]; DUSP6 (BioGRID) [PMID 27432908]; IKBKG (IntAct/BioGRID) [PMID 32296183]; LCN2 (IntAct/BioGRID) [PMID 32296183]; MAP4K1 (BioGRID) [PMID 32640226]; MTUS2 (BioGRID) [PMID 33961781]; OTUD6B (BioGRID) [PMID 26344197]; PLEKHA4 (BioGRID) [PMID 31091453]; POMC (IntAct/BioGRID) [PMID 32296183]; PRKN (BioGRID) [PMID 35987950]; PRNP (IntAct/BioGRID) [PMID 29791485]; SPRTN (BioGRID) [PMID 33567341]; TNIP2 (BioGRID) [PMID 27609421]; TRIT1 (BioGRID) [PMID 35831314]; TYMP (BioGRID) [PMID 35831314].